GO term: regulation of ruffle assembly
Species: Bos taurus
Database: Gene Ontology annotations
Description: Any process that modulates the frequency, rate or extent of ruffle assembly.
Identifier: GO:1900027
Synonyms: regulation of membrane ruffle formation; regulation of membrane ruffling
Parent terms: is a regulation of plasma membrane bounded cell projection assembly
Regulates: regulates ruffle assembly
Child terms with annotated genes: negative regulation of ruffle assembly (3); positive regulation of ruffle assembly (8)
Aspect: biological process
Evidence codes: IBA biological aspect of ancestor

Genes annotated directly (1):
- SH3YL1 (SH3 and SYLF domain containing 1): involved in, IBA

Further genes annotated to more specific terms (11):
- PLEKHM1 (pleckstrin homology and RUN domain containing M1)
- EVL (Enah/Vasp-like)
- COBL (cordon-bleu WH2 repeat protein)
- HRAS (HRas proto-oncogene, GTPase)
- KANK1 (KN motif and ankyrin repeat domains 1)
- PFN2 (profilin 2)
- NDEL1 (nudE neurodevelopment protein 1 like 1)
- DEF8 (differentially expressed in FDCP 8 homolog)
- EPS8L3 (EPS8 signaling adaptor L3)
- EPS8L2 (EPS8 signaling adaptor L2)
- TSLIG3A (tRNA splicing ligase complex subunit 3A)
